ZBTB17 (zinc finger and BTB domain containing 17)
Homo sapiens, ChEA3 tissue library, lymphatic

Content: genes co-expressed with the factor in samples of this tissue

Co-expressed genes (300):
SGSM3, XAB2, TOP6BL, CLASRP, SUGP1, IFFO1, DAZAP1, AUP1, ANKZF1, NPM2, VASP, STX4, RASGRP2, RNPEPL1, ZNF76, CCDC154, ACTR5, ACAP1, SH3GL1P3, SMIM5, MTMR14, SPAG4, CCDC61, EML3, TJAP1,
MAPKAPK2, ATRIP, DMAP1, UBE2M, MUTYH, PARP6, LRRC45, ILKAP, NAT9, PTOV1, ARPC4-TTLL3, RP11-296A16.1, RP11-1012A1.4, IRF3, SPAG7, RPL28, PABPN1L, ZNF653, LYG1, ACP5, TEX264, MCF2, ULK3, IGHV5-51, ZFP69,
RP5-874C20.8, S100A9, RNF25, SCNN1D, PLCG1, TMEM255A, TLE5, EPO, PRCC, NCAPH2, TRAV16, ASIP, CCDC69, MYL2, MAP7D1, SPMIP6, RP11-497J7.2, TH, SMYD5, MED24, PIWIL4, PPP1R3F, RP11-146E13.5, CD81, CARMIL3,
DEFB124, BEGAIN, RP3-369A17.6, LEMD2, ZNF572, ANXA11, IGLV8-61, S100A6, INMT-MINDY4, RASGEF1C, RP11-730G20.2, LDB1, KRABD3, PRMT1, ANKRD23, PSD, PFN4, KCNQ4, PPAN, TBC1D10B, PNPLA6, FRMPD4, LRRC23, AMPD1, CCDC9,
RPS16, RP11-578F21.6, RNF130, SLN, IFT27, THOC6, LOC102724594, PGC, PPP6R1, ZNF696, PPP1R12C, RNF167, QARS, ZNF833P, BAP1, RNF31, LRRC56, EIF2D, AURKC, ZNF34, DERL3, UBTF, TRAV8-2, SYN1, CCDC102A,
C11orf68, EBF4, FAIM2, HAUS8, FGF16, FCN3, INPP5E, WASHC3, DNAJC4, ZNF692, RGS14, PMF1-BGLAP, RARRES2, ZNF202, UNC45B, INPPL1, GLYATL2, THOP1, PTPRN, CXXC1, LA16C-60H5.7, IRX6, TRMT1, MTA2, NADK,
EIF1, GFAP, INO80B, LRSAM1, EFCC1, PQBP1, KLHL17, MKX, CFAP46, P2RX5, OCEL1, SIPA1, LL22NC03-75A1.9, LMTK3, DDX41, MMP17, QPCTL, ZNF513, ARRDC2, AC002985.3, CTD-2369P2.10, DCLK2, LPCAT4, ZCWPW1, KRI1,
EFHB, GMEB2, UBA7, TMEM175, CCDC124, TAB1, NTHL1, KAT5, ATP5MF-PTCD1, ADCY3, PITPNM1, C3, TFPT, PARD6A, MTIF3, CAPN10, TMIGD3, ZNF707, PRKN, DPH7, SH3GLB2, PAN2, RP11-343C2.11, CDC16, CCDC163,
TRMT2A, TMEM59, TRAPPC1, TREM2, ALOX15B, TBC1D9B, TMEM8B, C7, UBE2J2, TRIM63, HFM1, MTCYBP4, PRDX5, RANGAP1, RP13-24G8.2, ING4, GRK2, RP3-477M7.6, LENG1, LRRC24, AKAP8, ZNF517, LRCH4, TMEM183AP1, LGALS12,
DCAF15, METTL9, DDX23, MTCO3P41, OVGP1, CUL9, ZNF239, CTU1, AC007192.4, PIDD1, EBF3, RASAL3, CPSF4, MBD2, MYF6, GIGYF1, CDK5RAP1, RP11-435I10.6, GPX4, P4HTM, CAPRIN2, PCYT1B, RP11-536C10.15, RHOT2, GSTP1,
RP11-328L11.1, CPSF1, PTPN23, AC017080.1, MYBPC2, TSNARE1, POP5, RP11-486M3.3, TNNI2, ARFIP2, LZTR1, RANBP3, RP11-344N17.15, PTH1R, TFAP2E, RP11-793H13.10, AQP11, PSMA6P3, AC005008.3, SF3B2, SNAPC4, GRIPAP1, TNNT2, OPTN, MARK4,
SAT2, ADGRB3, RP11-72J9.1, KLHL30, GAL3ST1, HTRA2, MFGE8, GRB2, GET3, XPNPEP2, SLC29A2, TRIM28, STK11IP, PDE6B, RNF220, SRRT, HAGHL, MAP1LC3C, MRPL57P7, THYN1, RP11-630H24.4, IGHVIII-67-2, RPS29P25, RP11-829H16.1, ZNF335
